YY1 (YY1 transcription factor)
Homo sapiens, ChEA3 tissue library, muscle

Content: genes co-expressed with the factor in samples of this tissue

Co-expressed genes (300):
MAZ, CPSF1P1, ZFTA, RPL13, SALL2, GTF3C2, ENPP7P1, ZNRF2P2, FBXL19, MTA1, PCBP2, CDK2, FGF10, EHMT2, RCC2, OBI1, ULK4P3, ETNK2, RNF2, NONO, CCNF, ZNF512, BAHD1, RECQL4, HIC2,
UNC119B, ARL5B, TMPO, DCP1A, FOXC1, SMPDL3B, DVL2, COCH, ZNF322, CFAP144, MSH6, TROAP, ENHO, CRAMP1, ZCCHC3, YTHDF2, H1-10, BTBD3, DONSON, RP11-15H20.8, ARID3B, GPR162, EEF2, HNRNPU, AC055876.1,
RBBP4, NELFA, STRIP1, RPL4, TRIM28, PHF13, LMNTD2, ZNF503, HOOK1, POGK, SLC30A5, RYBP, TRIM17, BRD2, TBC1D26, SCML2, HAUS5, RPL5, RPS10, ARHGAP19, RPL18, ATXN7L3B, SMARCD1, CDIPTOSP, ZCCHC18,
PARP16, KHSRP, SMO, TUBB8B, API5, RHPN2, RCC1, FKBP4, CCSAP, SMIM10L2A, ST7, KHDRBS1, CDCA4, RPS2, ZNF410, SOX12, KDM4A, TICRR, RPL7A, TMEM191B, NCAPD2, TGIF2, TOMM20, PTPN9, POLD1,
RP11-1415C14.4, KDM1A, IRF2BP2, GPRASP2, FAM86FP, CDT1, IFT70B, DCAF7, UBE2C, ZNF48, CABIN1, DLG3, SIX5, USP1, HMGN1, PA2G4, CDC25C, RNF40, CSNK1A1, BEND3, HNRNPA0, CSNK2A1, SPAG5, HNRNPUL1, SF3B2,
GLUD2, NUSAP1, IST1, TUBA1B, SGO1, MCM3, HNRNPK, SINHCAF, CNOT6, RNF138, MATN1, RHOF, SOX4, PRC1, CBX2, PTMA, GOLGA2P7, DSG2, MC1R, KHDRBS2, PTENP1, VPS37D, BUB1, LBX2, EIF2S3,
PPP1R9B, NUS1P2, ESPL1, FAM184A, SORD2P, SLX1B, IGF2BP1, TOP2A, CSNK1E, MST1, C8orf33, SCAMP1, CCT4, FBL, ALX3, FANCG, CDCA5, CDK1, OVOL1, ACVR1B, CAMSAP3, SLAIN1, CDC25A, MDC1, RAD51AP1,
AMMECR1L, EDC4, SMARCC1, RP11-182J1.14, SPIN4, CDC7, GTF3C4, DIPK1B, DTL, RNF2P1, LIG1, NEK2, ATXN2L, CDK3, MOV10, AC213203.1, DHRS13, RP11-551L14.8, PURG, SEPTIN3, GS1-259H13.13, MCM7, SERHL2, SUZ12, NHSL3,
TOPBP1, WNT3A, SUV39H1, SF3B3, RPL8, PBX3, CPSF1, WDR45B, ELAVL1, ZNF550, USH1G, CENPN, MSH2, SPECC1L, FOXD3, IPO9, GMPS, NCAPD3, DHX9, PHKG2, CRY1, MIEF1, KDM5B, GTPBP1, CCDC181,
GFER, AURKB, BORA, LLGL1, AHCY, NEMP1, RMI2, IRF2BPL, RAC3, TMEM139, FAM169A, CSPG4P5, FANCA, HNRNPA1, PPP1R2P6, ORAI3, MLEC, HMGN2, BTG1, ZNF12, LMNB1, ZNF22, DHX30, TEDC2, ANOS2P,
RP5-862P8.2, INHCAP, CTD-2666L21.1, RPS8, EXO1, RP11-392E22.5, SMURF2P1, PRMT6, TRIM11, AP1G2, FUT4, CBX4, MAP3K1, BCOR, CDS1, UBE2Q2P16, RP11-248C1.3, RNF26, MYBL2, PPP1R35, PAXBP1, RPS6KA1, SASS6, NKX6-2, RP11-763B22.3,
FANCI, CAND1, CNOT1, JADE3, E2F4, RP11-104G3.2, RP11-307N16.6, RBM15B, SKOR1, FOXM1, IP6K1, JPT2, ZBTB34, NCAPH, MSL1, HNRNPC, EIF4A3, DTNB, TRAIP, TCL1B, MCM2, ENO4, EIF4H, ZNF137P, PHGDH
